Eospalax rothschildi: curated Gene Ontology annotations
Source: UniProt-GOA
Evidence codes: ISS sequence or structural similarity

mitochondrial inner membrane (cellular component, GO:0005743)
- MT-CYB (Cytochrome b): located in, ISS
